Organism: Homo sapiens
Source: Enrichr library BioPlex 2017
Set type: proteins that physically interact with the named protein or belong to its complex
Resource: http://bioplex.hms.harvard.edu/

Genes (11):
- ATG14 (autophagy related 14)
- CCDC120 (coiled-coil domain containing 120)
- CENPO (centromere protein O)
- COLEC11 (collectin subfamily member 11)
- DIABLO (diablo IAP-binding mitochondrial protein)
- FGL2 (fibrinogen like 2)
- IL13RA2 (interleukin 13 receptor subunit alpha 2)
- MIA2 (MIA SH3 domain ER export factor 2)
- ODAD3 (outer dynein arm docking complex subunit 3)
- P2RX5 (purinergic receptor P2X 5)
- ZNG1A (Zn regulated GTPase metalloprotein activator 1A)

Gene set: MTFR1
